microRNA set: porphobilinogen synthase activity (GO:0004655)
Species: Homo sapiens
Database: miEAA, GO Annotations indirect mature

microRNAs (7):
hsa-miR-6504-3p, hsa-miR-556-3p, hsa-miR-142-3p, hsa-miR-4698, hsa-miR-4272, hsa-miR-8063, hsa-miR-19b-3p
